# CD8-positive, alpha-beta T cell differentiation involved in immune response

Organism: Homo sapiens
Source: Gene Ontology annotations
Aspect: biological process
Evidence codes: IBA biological aspect of ancestor; IEA electronic annotation; IMP mutant phenotype

The process in which an antigenically naive CD8-positive, alpha-beta T cell acquires the specialized features of an effector, regulatory, or memory T cell as part of an immune response. Effector T cells include cells which provide T cell help or exhibit cytotoxicity towards other cells.

Genes annotated directly (1):
- EOMES (eomesodermin): involved in, IMP PMID:17566017; IBA; IEA

Identifier: GO:0002302
Parent terms: is a alpha-beta T cell activation involved in immune response; is a T cell differentiation involved in immune response; is a CD8-positive, alpha-beta T cell differentiation
